Pan-trophectoderm cell, Embryo
Homo sapiens, CellMarker 2.0

Papers: Blastocyst-like structures generated from human pluripotent stem cells. Nature 2021 (PMID 33731924)
Tissue: Embryo
Condition: normal

Marker genes (6):
- ABCG2 (ATP binding cassette subfamily G member 2 (JR blood group)): experiment (PMID 33731924)
- CYP19A1 (cytochrome P450 family 19 subfamily A member 1): experiment (PMID 33731924)
- GATA2 (GATA binding protein 2): experiment (PMID 33731924)
- GATA3 (GATA binding protein 3): experiment (PMID 33731924)
- MUC15 (mucin 15, cell surface associated): experiment (PMID 33731924)
- OVOL1 (ovo like transcriptional repressor 1): experiment (PMID 33731924)
